Set: CUL3 human tf ARCHS4 coexpression
Species: Homo sapiens
Database: Enrichr library ARCHS4 TFs Coexp
Set type: genes whose expression correlates most with the named gene across public RNA-seq samples
Resource: http://amp.pharm.mssm.edu/archs4

Genes (299):
AC004381.6, AC007875.2, AC018638.1, AC130709.1, AC136352.3, ACSBG2, ACTL7A, ACTRT2, ADAD1, ADAM6, AFF4, AGFG1, AHCTF1, AKAP1, AKAP3, AL109923.1, AL356053.1, ALMS1, ANHX, ANKIB1, ANKRD26P1, ANKRD30BP3, ANKRD53, AP2A1, APPL1,
ARFGEF1, ARHGAP35, ASXL2, ATF2, ATG2B, ATP11B, ATP6V1C1, AXDND1, BACH1, BLTP1, BOD1L2, BPIFA3, BTBD18, BTBD7, C10orf62, C16orf78, C16orf82, C18orf63, C20orf141, C22orf46P, C3orf22, CABS1, CABYR, CALR3, CAPZA3,
CATSPERZ, CCDC136, CCDC196, CCDC54, CCDC63, CCDC7, CCDC91, CCNY, CDC42SE2, CDK11A, CDK17, CEP295, CEP350, CETN1, CH507-42P11.2, CIMAP1D, CLK2P1, CLPB, CMTM2, CNOT1, CPAP, CRISP2, CTAGE1, CTD-2008P7.6, DBIL5P,
DCAF1, DCAF6, DCK, DDX4, DLAT, DMRTC2, DNAJB8, DYRK1A, EIF3A, EIF4G3, EIF5, ELF2, ERBIN, FAM13B, FAM187B, FAM217A, FAM238B, FMR1, FNDC8, FSCB, FUNDC2P2, FXR1, GALNTL5, GARIN1B, GARIN3,
GARIN4, GARIN5B, GARIN6, GGN, GIGYF2, GNAI1, GOLGA6D, GOLGA6L2, GOLGA6L22, GOLGA6L6, GOLGA8T, GTF2IP20, H1-7, H1-9P, H2AC1, HDGFL1, HECTD1, HERC5, HLA-F, HOMER2P1, HSF5, HSPA1L, HSPH1, INCA1, IPO7,
IQCF4P, IQGAP1, ITCH, IZUMO4, KCMF1, KIF2B, KLF4P1, KLHL10, KRT18P55, KTN1, LATS2, LDAH, LELP1, LOXHD1, LRRC37A4P, LRRC8C, LRTM3, MAEL, MAP4K5, MARCHF10, MDFIC, MED13, MED13L, MEX3C, MGAT4A,
MROH2B, MS4A14, MTOR, MTRNR2L2, MYO9A, NAA35, NCKAP1, NIPBL, NSUN4, NT5C1B, NUFIP2, NUP153, ODF1, ODF2, OTUD4, PABIR2, PAK2, PCF11, PCSK4, PDZD8, PGK2, PHF7, PIWIL1, PLCZ1, POLR2A,
PPM1A, PPP1R2C, PPP2R5A, PPP2R5C, PPP3R2, PPP4R3A, PRM1, PRM2, PRNT, PROCA1, PRR30, PSME4, PTPN11, RAB11FIP5, RAD21L1, RAD23B, RAD51AP2, RALGAPB, RANBP2, RBMXL2, RGPD6, RGS22, RIMBP3, RNF133, RNF148,
RNF17, RNF38, RP11-104H15.12, RP11-1O7.1, RP11-248C1.3, RP11-249L12.1, RP11-402G3.5, RP11-486O13.5, RP11-56M3.1, RP11-578F21.4, RP5-860F19.8, RRAGC, RSRC2, RUNX2, SFPQ, SH3GL3, SHOC2, SLC12A6, SLC25A31, SLC30A9, SLFNL1, SLK, SLMAP, SMCP, SMG7,
SMKR1, SOX30, SPANXN2, SPAST, SPATA16, SPATA22, SPATA3, SPATA31E1, SPATA31F1, SPATA8, SPATC1, SPEM1, SPEM2, SPMIP4, SPO11, SPPL2C, SPZ1, SRRM5, STAMBPL1, STPG3, SUZ12, SYCP1, TASOR2, TBATA, TBC1D28,
TCP11, TEX38, TEX44, TEX56P, TLK2, TMCO5A, TMCO5B, TNP1, TOPAZ1, TPD52L3, TPPP2, TPT1P10, TRIM13, TRIM22, TRIP12, TSKS, TSPAN16, TSSK1B, TSSK2, TSSK6, TTLL6, TUBA3C, TUBA3D, TXNDC2, UBE2U,
UBL4B, UBLCP1, UBP1, UBQLN3, UBQLNL, UBR5, UHMK1, USP24, USP25, USP34, USP7, VN1R32P, VPS13A, VPS13C, WBP11, WDR26, WDR87, YBX2, ZBTB35, ZCCHC14, ZDHHC19, ZFAND4, ZFP91, ZNF541
